Organism: Rattus norvegicus
Source: Alliance of Genome Resources disease annotations
Evidence codes: IEA electronic annotation

Associated genes (1):
- Mx1 (MX dynamin like GTPase 1): implicated via orthology, IEA based on VPS1 (Sce)

Further genes annotated to more specific terms (14):
- Adcy6 (adenylate cyclase 6)
- Adgrg6 (adhesion G protein-coupled receptor G6)
- Cntnap1 (contactin associated protein 1)
- Dnm2 (dynamin 2)
- Dst (dystonin)
- Erbb3 (erb-b2 receptor tyrosine kinase 3)
- Gldn (gliomedin)
- Gle1 (GLE1 RNA export mediator)
- Gle1-ps1 (GLE1 RNA export mediator, pseudogene 1)
- Gle1l1 (GLE1 RNA export mediator like 1)
- Mybpc1 (myosin binding protein C1)
- Nek9 (NIMA-related kinase 9)
- Pip5k1c (phosphatidylinositol-4-phosphate 5-kinase type 1 gamma)
- Zbtb42 (zinc finger and BTB domain containing 42)

Disease: lethal congenital contracture syndrome
A syndrome characterized by congenital nonprogressive joint contractures. The contractures can involve the upper or lower limbs and/or the vertebral column, leading to various degrees of flexion or extension limitations evident at birth.
Identifier: DOID:0060558
Parent terms: is a autosomal recessive disease; is a spinal disease; is a physical disorder; is a arthrogryposis multiplex congenita; is a syndrome
Child terms with annotated genes: lethal congenital contracture syndrome 1 (3); lethal congenital contracture syndrome 2 (1); lethal congenital contracture syndrome 3 (1); lethal congenital contracture syndrome 4 (1); lethal congenital contracture syndrome 5 (1); lethal congenital contracture syndrome 6 (1); lethal congenital contracture syndrome 7 (1); lethal congenital contracture syndrome 8 (1); lethal congenital contracture syndrome 9 (1); lethal congenital contracture syndrome 10 (1); lethal congenital contracture syndrome 11 (1); lethal congenital contracture syndrome 12 (1)
